Organism: Schizosaccharomyces pombe
Source: PomBase single-locus phenotype annotations

Genes whose perturbation gives this phenotype (1):
- bag101 (BAG family molecular chaperone regulator Bag101): bag101+ (wild_type, Overexpression, reporter gene assay) PMID:27966061

Phenotype: increased transcription from HSE promoter
A cellular process phenotype observed in the vegetative growth phase of the life cycle in which transcription from a promoter that contains one or more heat shock elements (HSEs) occurs to a greater extent than normal.
Identifier: FYPO:0005886
Synonyms: increased transcription from HSE promoter during vegetative growth
Parent terms: is a increased transcription during vegetative growth
